Organism: Bos taurus
Source: Gene Ontology annotations
Aspect: biological process
Evidence codes: IEA electronic annotation

Genes annotated directly (2):
- MAPKAPK5 (MAPK activated protein kinase 5): involved in, IEA
- SIRT1 (sirtuin 1): involved in, IEA

Further genes annotated to more specific terms (2):
- WNT16 (Wnt family member 16)
- PLA2R1 (phospholipase A2 receptor 1)

GO term: stress-induced premature senescence
A cellular senescence process associated with the dismantling of a cell as a response to environmental factors such as hydrogen peroxide or X-rays.
Identifier: GO:0090400
Synonyms: SIPS
Parent terms: is a cellular senescence
Child terms with annotated genes: oxidative stress-induced premature senescence (2)
